# relaxation of cardiac muscle

Organism: Homo sapiens
Source: miEAA, miRPathDB GO Biological process mature

microRNAs (1):
- hsa-miR-199a-5p
